Organism: Mus musculus
Source: miEAA, miRWalk GO mature

microRNAs (13):
- mmu-miR-136-5p
- mmu-miR-143-3p
- mmu-miR-145a-5p
- mmu-miR-181a-5p
- mmu-miR-223-3p
- mmu-miR-297a-5p
- mmu-miR-301b-3p
- mmu-miR-324-3p
- mmu-miR-34b-5p
- mmu-miR-362-5p
- mmu-miR-425-5p
- mmu-miR-7b-5p
- mmu-miR-9-5p

microRNA set: GO0004697 protein kinase c activity
